# ZNF343 (zinc finger protein 343)

Organism: Homo sapiens
Source: ChEA3 tissue library, other lower GI
Content: genes co-expressed with the factor in samples of this tissue

Co-expressed genes (300):
GVQW1, SIMC1, TSEN2, RP11-9J18.1, TTL, XRN2, CHMP1B2P, RP11-226E21.4, ZNF333, EPS15P1, ZSCAN30, DHX57, RP11-177B4.1, MEIS1, ELP2, ANKRD20A19P, LHFPL5, AP3B2, DYNAP, ANKRD20A8P, QTRT2, YLPM1, RP11-767N6.2, RP11-173A8.2, RP11-460G11.2,
EHBP1, PRICKLE1, HBS1L, LCLAT1, KMT2A, IGFL4, ITSN1, RP11-453N18.1, RP11-793H13.12, ZNF571, ZNF200, CFL1P1, CYP46A1, LAMA2, MBD5, ZNF519, PTPN13, B4GALNT2, ARHGAP21, AL023806.1, AMMECR1L, ZNF670-ZNF695, PCDHB19P, AC004824.1, AC004824.2,
BBS9, RAB11FIP1P1, WRN, TRIM4, NUP133, FNTA, ZNF462, ARNT, TRAPPC3L, INTU, HERC2P3, WDR19, SCAF8, IGFL3, IQCF3, CTD-2554C21.2, CSMD3, WHAMMP3, AC005042.2, ELMO2, UBR5, EIF4G3, CDKL5, LARS1, UNC80,
EFCAB5, TSC1, ZNF532, FCRL5, INVS, RP11-646I6.3, RP11-54I5.1, PTPN20, RP11-484L7.2, TPH2, DYNC2H1, SMG1, NOX4, C4BPB, TMC2, CFAP69, PGBD2, AKR1B15, MED13L, SHPRH, RP11-12A20.7, ZNF623, NSUN3, CEP152, GADL1,
CPLANE1, RP11-203I2.2, POLR1B, RP11-21M7.2, ERVW-1, ZNF37A, ABCB5, WDFY3, TIGD1, GPATCH2L, RP11-75A9.3, PSMD10P1, RP11-317B17.4, SZT2, APBB2, HSPA8P4, SMAD2, ZMYM4, ADAMTS9, PSME4, VCAN, WFDC12, RBM5, S1PR3, TRMT11,
FOCAD, RP11-631M21.7, TESPA1, MX2, TCF12, AC024560.3, ZNF480, RP11-455G16.1, RP11-539G18.1, NBEA, ZNF385B, TEX35, CHSY3, POU5F2, ZNF365, ZNF471, DHX8, FTH1P24, PIK3C3, SMG8, ARID2, ZFYVE9, BPI, FER, PXYLP1,
WNK3, PATE4, SCFD2, FBXO15, SACK1A, AC000367.1, THADA, NIN, SCART1, BLOC1S5-TXNDC5, TAS2R3, AKAP13, PPP2R2B, MAGI2, NOTCH2NLA, PNPLA5, TFPI, UST, RP1-37M3.8, WDR41, RP11-1023L17.1, CTD-2319I12.10, ZNF224, NRP1, TAOK1,
ERVFRD-1, ZNF577, PIAS2, ERV3-1, TNR, ALG9, USP34, INPP4B, HEATR3, KDM5A, POTEI, ZNF286A, NEGR1, AC124312.1, SNRPGP18, DDHD1, ESYT3, IGSF5, MDN1, RPL13P4, CHRM5, HMGB3P9, RP3-522J7.5, NAA11, SHQ1,
PRTG, RP11-95I19.2, CASP14, TMEM39A, ZNF28, AP000705.8, CTTNBP2, TASOR2, MYO9A, ASPA, SRD5A1, DDI2, AC109631.1, MAPK10, NFX1, EPHA6, ZNF81, ARIH1, LDLRAD3, TNRC6A, MEGF11, TAS2R64P, RP5-1063M23.3, STARD9, RP5-1021I20.4,
ZNF211, ZNF805, RP11-749H20.3, TTC34, RP11-340C20.3, ADAM32, ZNF485, TP53BP1, PRICKLE2, DZIP1, TAF1, SOX5, DOCK7, SETP10, TRMT5, ERCC6L2, RP11-797J4.1, FTH1P25, TPR, PFN1P2, HLA-DPB2, RP11-432B6.1, CCDC169, TYW1, ZNF551,
PRDX3P4, RP1-138B7.4, HTRA4, ZNF549, DELEC1, PLEKHA5, RP11-147I3.1, DDX18P1, KIF2A, SBF2, RP4-620E11.4, AKR1E2, RP11-484L7.1, EYA3, ZNF140, RP1-130L23.1, ATP5F1AP10, VPS50, UIMC1, FBXW12, ZNF649, MTAP, TECRL, BRD10, C4orf17,
AC006994.1, MGA, NAA25, UTP20, RPS15AP16, SLC8A1, DUTP7, AC008072.1, ZNF717, HACE1, ZNF484, NUP107, RXYLT1, ZNF767P, ZNF675, EEF1AKMT3, PRH2, SHOC1, ZC3HAV1L, MTCYBP14, AK3P5, FAM186B, POTEC, NF1, RNF113B
